PD232078
Homo sapiens, Probes & Drugs

Targets (6):
- MAPT (microtubule associated protein tau): biochemical pActivity 4.65
- NPC1 (NPC intracellular cholesterol transporter 1): biochemical pActivity 5.9
- PHKA2 (phosphorylase kinase regulatory subunit alpha 2): biochemical pActivity 4.8
- PKM (pyruvate kinase M1/2): biochemical pActivity 4.75
- RAB9A (RAB9A, member RAS oncogene family): biochemical pActivity 5.9
- SMN1 (survival of motor neuron 1, telomeric): biochemical pActivity 4.9
